Organism: Rattus norvegicus
Source: Alliance of Genome Resources disease annotations
Evidence codes: IEA electronic annotation

Associated genes (1):
- Zmpste24 (zinc metallopeptidase STE24): implicated via orthology, IEA based on ZMPSTE24 (Hsa)

Disease: restrictive dermopathy 1
A restrictive dermopathy that has material basis in homozygous or compound heterozygous mutation in the ZMPSTE24 gene on chromosome 1p34.
Identifier: DOID:0070369
Synonyms: lethal restrictive dermopathy 1; RSDM1
Parent terms: is a autosomal recessive disease; is a restrictive dermopathy
